Set: protein transmembrane import into intracellular organelle (GO:0044743)
Species: Caenorhabditis elegans
Database: WormEnrichr library Coexpression Predicted GO Biological Process 2018
Set type: genes predicted for the term from their co-expression with genes already linked to it

Genes (200):
agt-1 arch-1 arl-5 arx-5 arx-7 asg-1 asg-2 atp-5 B0250.5 C01G10.7 C07H6.2 C11D2.7 C14B9.10 C32E8.9 C34C12.8 C43E11.9 C47G2.3 ciao-1 clk-1 clpp-1 cni-1 coq-3 coq-5 cox-15 cox-17
cox-6A cox-7C cri-3 cuc-1 cup-2 cyn-3 dad-1 daf-31 daf-41 ddp-1 djr-1.1 dnj-21 dnj-9 dpm-1 eif-3.F eif-3.K eif-6 emg-1 F09E5.3 F25G6.8 F29A7.6 F35H10.5 F37F2.2 F40A3.3 F44E2.6
F45G2.8 F45G2.9 F45H10.2 F49C12.11 F52C12.2 F53A3.7 F53E10.6 F56B3.11 fis-2 fkb-2 frh-1 har-1 hrg-4 ife-1 ife-2 immp-1 immp-2 let-754 lin-52 lmtr-2 lpd-8 lsm-1 lsm-4 lsm-5 lsm-6
lsm-7 mai-2 mals-1 manf-1 mrpl-10 mrpl-11 mrpl-13 mrpl-16 mrpl-2 mrpl-20 mrpl-23 mrpl-24 mrpl-39 mrpl-41 mrpl-47 mrpl-51 mrpl-55 mrpl-58 mrps-11 mrps-12 mrps-16 mrps-17 mrps-18A mrps-18B mrps-2
mrps-21 mrps-24 mrps-6 mrps-7 mrps-9 mtp-18 mtss-1 mutd-1 mxl-1 mxl-2 natb-1 ndab-1 ndab-2 ndua-7 ndub-3 nduf-6 ndus-8 nduv-2 ndx-4 nol-16 nuaf-3 nxt-1 pas-6 pbs-4 pfd-1
pfd-5 phb-2 phip-1 popl-4 popl-5 prdx-6 psme-3 ptps-1 R07E4.3 R12E2.13 rab-39 rab-6.1 rfk-1 rnf-5 romo-1 rpc-11 rpc-25 rpl-22 rpl-26 rpl-29 rpl-34 rpl-36 rpl-38 rplp-1 rps-16
rps-19 rps-27 rps-9 rsl-24D1 sdhd-1 sec-61.B sec-61.G serp-1.2 set-29 sftb-6 snr-3 snr-5 snr-6 snu-13 sod-1 sod-2 sucl-2 T02H6.11 T13F2.2 T27E9.2 tac-1 taf-13 tin-10 tin-13 tin-44
tin-9.1 tmem-208 tomm-20 tomm-7 trpp-5 trx-4 tsen-34 tsfm-1 tut-1 ubc-14 ubh-3 ubl-5 vps-2 W04C9.2 Y116A8C.30 Y22D7AL.10 Y39B6A.34 Y47D3A.21 Y48A6B.3 Y53F4B.14 Y53G8AR.8 Y57E12AL.6 Y74C10AL.2 ZK512.4 znf-593
